Therapeutic Target Database, literature-reported target

Drugs by highest clinical status
Investigative: (RS)-5-diphosphomevalonate (inhibitor); dolichol phosphate (inhibitor)

Function: Catalyzes the phosphorylation of mevalonate to mevalonate 5-phosphate, a key step in isoprenoid and cholesterol biosynthesis.
EC number: EC 2.7.1.36
Class: Kinase
Synonyms: POROK3; MVLK; LRBP
Gene: MVK
Target: Mevalonate kinase (MVK)
